Organism: Homo sapiens
Source: miEAA, miRTarBase mature

microRNAs (5):
hsa-miR-7-5p, hsa-miR-125b-5p, hsa-miR-222-3p, hsa-miR-181b-5p, hsa-miR-421

microRNA set: NDC1
